Organism: Homo sapiens
Source: Harmonizome dataset GO Biological Process Annotations 2015
Set type: biological process

Genes (48):
ABL2, ADAM2, ADRA1B, APBB1, APP, ATP1A2, ATP1A3, ATXN1, BRAF, CACNA1C, CDK5, CHRNB2, CRHR1, CTNS, DBH, DCDC2, DEAF1, DRD1, DRD2, DRD3, FOXB1, GRIN1, GRIN2A, HIF1A, HMGCR,
HRAS, HRH1, HRH2, HTT, IFT20, ITGB1, KIT, KRAS, LRRN4, MECP2, NETO1, NF1, NLGN3, NPS, NRAS, PDE1B, PDE8B, PPP1R1B, RGS14, RIC8A, SCT, SYNGAP1, TANC1

Gene list: visual learning
Any process in an organism in which a change in behavior of an individual occurs in response to repeated exposure to a visual cue. (Gene Ontology, GO_0008542)
Link: http://amigo.geneontology.org/amigo/term/GO:0008542
